Gene list: Decreased Serum Complement C4B
Species: Homo sapiens
Database: Harmonizome dataset DisGeNET Gene-Disease Associations
Link: https://www.disgenet.org/browser/0/1/0/C3280641
Set type: disease
Association: gene-disease associations curated from genetic association studies
Measurement: genetic association by data aggregation from genome-wide association and other genetic association studies

Genes (7):
C4A, C4B, C4BPA, C4BPB, C4B_2, CFH, HLA-B
